Relations of Homo sapiens BRD4 in curated interaction databases, through Pathway Commons (part 2 of 2)

BRD4 interacts with MRGBP (BioGRID) [PMID 30554943]; MRPL24 (BioGRID) [PMID 30554943]; MRPL28 (BioGRID) [PMID 30554943]; MRPL41 (BioGRID) [PMID 30554943]; MRPL47 (BioGRID) [PMID 30554943]; MRPS22 (BioGRID) [PMID 30554943]; MRPS5 (BioGRID) [PMID 31239290]; MSH2 (BioGRID) [PMID 31239290, 32416067]; MSH3 (BioGRID) [PMID 32416067]; MSH6 (BioGRID) [PMID 30554943, 31239290, 32416067]; MSI1 (BioGRID) [PMID 30554943]; MSN (BioGRID) [PMID 32416067]; MT-CO2 (BioGRID) [PMID 32416067]; MTA1 (BioGRID) [PMID 32416067]; MTA2 (BioGRID) [PMID 31239290, 32416067, 32744500, 35987950]; MTA3 (BioGRID) [PMID 30554943, 32416067]; MTHFD1 (BioGRID) [PMID 31239290]; MTREX (BioGRID) [PMID 32416067]; MVP (BioGRID) [PMID 35831314]; MYBBP1A (BioGRID) [PMID 30554943, 32416067]; MYC (BioGRID) [PMID 29172540, 30415952, 32416067]; MYCBP (BioGRID) [PMID 35987950]; MYH10 (BioGRID) [PMID 31239290]; MYH14 (BioGRID) [PMID 31239290]; MYH9 (BioGRID) [PMID 31239290, 32416067].
BRD4 interacts with MYL6 (BioGRID) [PMID 31239290]; MYO15A (BioGRID) [PMID 32416067]; NAA25 (BioGRID) [PMID 30554943]; NAA35 (BioGRID) [PMID 31753913]; NACA (BioGRID) [PMID 31239290]; NACC1 (BioGRID) [PMID 32416067]; NAE1 (BioGRID) [PMID 32416067]; NAMPT (BioGRID) [PMID 32416067]; NANS (BioGRID) [PMID 32416067]; NAP1L1 (BioGRID) [PMID 32416067]; NAP1L4 (BioGRID) [PMID 32416067]; NARS1 (BioGRID) [PMID 32416067]; NASP (BioGRID) [PMID 35987950]; NAT10 (BioGRID) [PMID 32416067]; NBN (BioGRID) [PMID 32416067]; NCAPD2 (BioGRID) [PMID 32416067]; NCAPG (BioGRID) [PMID 32416067]; NCAPH (BioGRID) [PMID 32416067]; NCBP1 (BioGRID) [PMID 32416067]; NCBP2 (BioGRID) [PMID 32416067]; NCK1 (IntAct) [PMID 17474147]; NCL (BioGRID) [PMID 31239290, 32416067, 35987950]; NCOA3 (BioGRID) [PMID 32416067]; NCOA5 (BioGRID) [PMID 32416067]; NCOR1 (BioGRID) [PMID 32416067].
BRD4 interacts with NCOR2 (BioGRID) [PMID 32416067, 35987950]; NDUFA10 (BioGRID) [PMID 30554943]; NDUFS2 (BioGRID) [PMID 30554943]; NDUFS3 (BioGRID) [PMID 30554943]; NDUFS7 (BioGRID) [PMID 31239290]; NEDD4L (BioGRID) [PMID 33567268]; NEDD8 (BioGRID) [PMID 32416067, 33567268]; NELFA (BioGRID) [PMID 30554943, 32416067]; NELFB (BioGRID) [PMID 30554943, 32416067]; NELFCD (BioGRID) [PMID 30554943, 32416067]; NELFE (BioGRID) [PMID 32416067]; NEURL4 (BioGRID) [PMID 30554943]; NFIB (BioGRID) [PMID 32416067]; NFIC (BioGRID) [PMID 32416067]; NHEJ1 (BioGRID) [PMID 32416067]; NIFK (BioGRID) [PMID 30554943, 32416067]; NIPBL (BioGRID) [PMID 30554943, 32416067]; NIT2 (BioGRID) [PMID 32416067]; NKRF (BioGRID) [PMID 31239290, 32416067]; NMI (IntAct) [PMID 22761572]; NNMT (BioGRID) [PMID 32416067]; NOC2L (BioGRID) [PMID 30554943]; NOL10 (BioGRID) [PMID 30554943]; NOL11 (BioGRID) [PMID 32416067]; NOL6 (BioGRID) [PMID 30554943].
BRD4 interacts with NOL9 (BioGRID) [PMID 30554943]; NOLC1 (BioGRID) [PMID 30554943, 31239290, 32416067]; NOM1 (BioGRID) [PMID 30554943]; NONO (BioGRID) [PMID 31239290, 35987950]; NOP14 (BioGRID) [PMID 31239290]; NOP2 (BioGRID) [PMID 31239290]; NOP53 (BioGRID) [PMID 30554943]; NOP56 (BioGRID) [PMID 30554943]; NOP58 (BioGRID) [PMID 30554943, 32416067]; NOS1AP (BioGRID) [PMID 30554943]; NOSIP (BioGRID) [PMID 32416067]; NOVA2 (BioGRID) [PMID 30554943]; NPLOC4 (BioGRID) [PMID 32416067]; NPM1 (BioGRID) [PMID 31239290]; NQO1 (BioGRID) [PMID 32416067]; NR2F2 (BioGRID) [PMID 32416067]; NR4A1 (IntAct) [PMID 18305892, 22761572]; NSA2 (BioGRID) [PMID 30554943]; NSD2 (DIP/BioGRID) [PMID 21555454, 27291650, 30554943, 31239290, 31248990, 31753913 and 1 more]; NSD3 (DIP/BioGRID) [PMID 21555454, 24875858, 26626481, 27291650, 29176719, 30554943 and 3 more]; NSMCE3 (BioGRID) [PMID 32416067]; NSUN2 (BioGRID) [PMID 31239290, 32416067]; NT5DC1 (BioGRID) [PMID 32416067]; NTPCR (BioGRID) [PMID 31239290]; NUCB1 (BioGRID) [PMID 30554943].
BRD4 interacts with NUCKS1 (BioGRID) [PMID 32416067]; NUDT21 (BioGRID) [PMID 30554943]; NUFIP2 (BioGRID) [PMID 31239290]; NUMA1 (BioGRID) [PMID 26344197, 30554943, 31239290, 32416067, 35987950]; NUP133 (BioGRID) [PMID 32416067]; NUP153 (BioGRID) [PMID 31239290, 32416067]; NUP155 (BioGRID) [PMID 32416067]; NUP205 (BioGRID) [PMID 32416067]; NUP50 (BioGRID) [PMID 32416067]; NUP93 (BioGRID) [PMID 32416067]; NUP98 (BioGRID) [PMID 32416067]; NUSAP1 (BioGRID) [PMID 32416067]; NUTF2 (BioGRID) [PMID 32416067]; NVL (BioGRID) [PMID 30554943, 32416067]; NXF1 (BioGRID) [PMID 32416067]; OBI1 (IntAct/BioGRID) [PMID 31239290, 31413325]; OGT (BioGRID) [PMID 32416067]; OLA1 (BioGRID) [PMID 32416067]; ORC3 (BioGRID) [PMID 32416067]; OTUB1 (BioGRID) [PMID 32416067]; OXSR1 (BioGRID) [PMID 32416067]; P4HA1 (BioGRID) [PMID 31239290]; PA2G4 (BioGRID) [PMID 32416067]; PABPC1 (BioGRID) [PMID 31239290]; PABPN1 (BioGRID) [PMID 30554943, 31239290, 32416067].
BRD4 interacts with PAF1 (BioGRID) [PMID 32416067, 33567268]; PAFAH1B3 (BioGRID) [PMID 35987950]; PAICS (BioGRID) [PMID 31239290]; PAK1IP1 (BioGRID) [PMID 32416067]; PAK2 (BioGRID) [PMID 32416067]; PAPOLA (BioGRID) [PMID 32416067]; PAPSS1 (BioGRID) [PMID 32416067]; PARK7 (BioGRID) [PMID 32416067]; PARN (BioGRID) [PMID 32416067]; PARP1 (BioGRID) [PMID 31239290, 32416067, 35987950]; PBRM1 (BioGRID) [PMID 30554943, 32416067]; PCBP1 (IntAct/BioGRID) [PMID 22761572, 31239290]; PCF11 (BioGRID) [PMID 35987950]; PCGF2 (BioGRID) [PMID 30554943]; PCMT1 (BioGRID) [PMID 32416067]; PCNA (BioGRID) [PMID 32416067, 35987950]; PCNP (BioGRID) [PMID 32416067]; PCYT1A (BioGRID) [PMID 32416067]; PDCD5 (BioGRID) [PMID 32416067]; PDCD6IP (BioGRID) [PMID 32416067]; PDS5A (BioGRID) [PMID 32416067]; PDS5B (BioGRID) [PMID 32416067]; PDXK (BioGRID) [PMID 32416067]; PEBP1 (BioGRID) [PMID 32416067]; PEF1 (BioGRID) [PMID 30554943].
BRD4 interacts with PELP1 (BioGRID) [PMID 30554943]; PES1 (BioGRID) [PMID 30554943, 31239290, 32416067]; PFKP (BioGRID) [PMID 32416067]; PGAM1 (BioGRID) [PMID 35987950]; PGAM2 (BioGRID) [PMID 21555454]; PGAM5 (BioGRID) [PMID 31239290]; PGD (BioGRID) [PMID 32416067]; PGK1 (BioGRID) [PMID 32416067]; PGLS (BioGRID) [PMID 35987950]; PGM3 (BioGRID) [PMID 31239290]; PHAX (BioGRID) [PMID 32416067]; PHB1 (BioGRID) [PMID 31239290, 32416067]; PHB2 (BioGRID) [PMID 31239290, 32416067]; PHC1 (BioGRID) [PMID 30554943]; PHC2 (BioGRID) [PMID 30554943, 32416067]; PHC3 (BioGRID) [PMID 30554943]; PHF14 (BioGRID) [PMID 32416067]; PHF21A (BioGRID) [PMID 34709266]; PHF23 (BioGRID) [PMID 32416067]; PHF3 (BioGRID) [PMID 32416067]; PHF5A (BioGRID) [PMID 32416067]; PHF6 (BioGRID) [PMID 32416067, 35987950]; PHF8 (BioGRID) [PMID 32416067]; PHGDH (BioGRID) [PMID 31239290]; PHIP (BioGRID) [PMID 30554943].
BRD4 interacts with PHPT1 (BioGRID) [PMID 32416067]; PIAS1 (BioGRID) [PMID 32416067]; PIK3R1 (IntAct) [PMID 17474147]; PIN1 (BioGRID) [PMID 32416067]; PIN4 (BioGRID) [PMID 35987950]; PIP4K2A (IntAct/BioGRID) [PMID 28514442, 31239290, 31753913, 33961781]; PIP4K2B (BioGRID) [PMID 31239290, 31753913]; PIP4K2C (BioGRID) [PMID 31239290, 33961781]; PKM (BioGRID) [PMID 31239290]; PLCD3 (BioGRID) [PMID 33961781]; PLEC (BioGRID) [PMID 32416067]; PLEKHA2 (BioGRID) [PMID 33961781]; PLRG1 (BioGRID) [PMID 31239290, 32416067]; PML (BioGRID) [PMID 32416067]; PMM2 (IntAct) [PMID 22761572]; PNKP (BioGRID) [PMID 30554943, 32416067]; PNN (BioGRID) [PMID 30554943, 32416067, 35987950]; POLA1 (BioGRID) [PMID 32416067]; POLA2 (BioGRID) [PMID 32416067]; POLB (BioGRID) [PMID 30554943]; POLD1 (BioGRID) [PMID 32416067]; POLD2 (BioGRID) [PMID 32416067]; POLD3 (BioGRID) [PMID 32416067]; POLD4 (BioGRID) [PMID 32416067]; POLDIP2 (IntAct) [PMID 22761572].
BRD4 interacts with POLDIP3 (BioGRID) [PMID 32416067]; POLE (BioGRID) [PMID 32416067]; POLE3 (BioGRID) [PMID 32416067]; POLE4 (BioGRID) [PMID 32416067]; POLR1A (BioGRID) [PMID 32416067]; POLR1C (BioGRID) [PMID 32416067, 35987950]; POLR1E (BioGRID) [PMID 32416067]; POLR1F (BioGRID) [PMID 32416067]; POLR1G (BioGRID) [PMID 32416067]; POLR2A (IntAct/DIP/BioGRID) [PMID 24759320, 26659056, 30554943, 31239290, 32416067]; POLR2B (BioGRID) [PMID 31239290, 32416067]; POLR2C (BioGRID) [PMID 32416067]; POLR2D (BioGRID) [PMID 32416067]; POLR2E (BioGRID) [PMID 32416067]; POLR2G (BioGRID) [PMID 32416067]; POLR2H (BioGRID) [PMID 32416067, 33567268]; POLR2I (BioGRID) [PMID 32416067]; POLR2K (BioGRID) [PMID 32416067]; POLR2L (BioGRID) [PMID 30554943, 32416067]; POLR3A (BioGRID) [PMID 32416067]; POLR3B (BioGRID) [PMID 32416067]; POLR3C (BioGRID) [PMID 32416067]; POLR3D (BioGRID) [PMID 32416067]; POLR3F (BioGRID) [PMID 32416067]; POMP (IntAct) [PMID 11934899].
BRD4 interacts with POP1 (BioGRID) [PMID 31239290]; PPA1 (BioGRID) [PMID 32416067]; PPAN (BioGRID) [PMID 31239290]; PPFIA1 (BioGRID) [PMID 31239290]; PPHLN1 (BioGRID) [PMID 31239290, 32416067]; PPID (BioGRID) [PMID 32416067]; PPIG (BioGRID) [PMID 32416067]; PPIH (BioGRID) [PMID 32416067]; PPIL4 (BioGRID) [PMID 31239290, 32416067]; PPM1B (BioGRID) [PMID 31239290]; PPM1G (BioGRID) [PMID 32416067, 35987950]; PPME1 (IntAct) [PMID 22761572]; PPP1CA (BioGRID) [PMID 32416067]; PPP1CB (BioGRID) [PMID 32416067]; PPP1R10 (BioGRID) [PMID 32416067]; PPP1R8 (BioGRID) [PMID 32416067]; PPP2R1A (BioGRID) [PMID 32416067]; PPP2R2A (BioGRID) [PMID 31239290, 32416067]; PPP4C (BioGRID) [PMID 32416067]; PPP4R2 (BioGRID) [PMID 32416067]; PPP4R3A (BioGRID) [PMID 32416067]; PPP4R3B (BioGRID) [PMID 32416067]; PPWD1 (BioGRID) [PMID 32416067]; PQBP1 (BioGRID) [PMID 31239290, 32416067]; PRC1 (BioGRID) [PMID 32416067].
BRD4 interacts with PRDX1 (BioGRID) [PMID 31239290]; PRDX5 (BioGRID) [PMID 32416067]; PRDX6 (BioGRID) [PMID 32416067]; PRIM1 (BioGRID) [PMID 32416067]; PRIM2 (BioGRID) [PMID 32416067]; PRKAA1 (BioGRID) [PMID 29172540]; PRKDC (BioGRID) [PMID 31239290, 32416067]; PRKN (BioGRID) [PMID 35987950]; PRMT1 (BioGRID) [PMID 32416067]; PRMT5 (BioGRID) [PMID 31239290, 32416067]; PRMT6 (BioGRID) [PMID 32416067]; PROX1 (BioGRID) [PMID 30554943]; PRP4K (BioGRID) [PMID 32416067]; PRPF19 (BioGRID) [PMID 35987950]; PRPF3 (BioGRID) [PMID 32416067]; PRPF31 (IntAct/BioGRID) [PMID 22761572, 31239290, 32416067]; PRPF38B (BioGRID) [PMID 32416067]; PRPF4 (BioGRID) [PMID 32416067]; PRPF40A (IntAct/BioGRID) [PMID 15231748, 30554943, 31239290, 32416067, 35987950]; PRPF6 (BioGRID) [PMID 31239290, 32416067]; PRPF8 (BioGRID) [PMID 32416067]; PRRC2A (BioGRID) [PMID 31239290]; PSIP1 (BioGRID) [PMID 30554943, 31239290, 32416067, 35987950]; PSMA1 (BioGRID) [PMID 32416067]; PSMA2 (BioGRID) [PMID 32416067].
BRD4 interacts with PSMA3 (BioGRID) [PMID 32416067]; PSMA4 (BioGRID) [PMID 32416067, 35987950]; PSMA5 (BioGRID) [PMID 32416067]; PSMA6 (BioGRID) [PMID 32416067]; PSMA7 (BioGRID) [PMID 32416067]; PSMB1 (BioGRID) [PMID 32416067]; PSMB2 (BioGRID) [PMID 32416067]; PSMB3 (BioGRID) [PMID 32416067]; PSMB4 (BioGRID) [PMID 32416067]; PSMB5 (BioGRID) [PMID 32416067]; PSMB6 (BioGRID) [PMID 32416067]; PSMB7 (BioGRID) [PMID 32416067]; PSMC1 (BioGRID) [PMID 35987950]; PSMC2 (BioGRID) [PMID 31239290]; PSMC3 (BioGRID) [PMID 35987950]; PSMC4 (BioGRID) [PMID 31239290]; PSMD13 (BioGRID) [PMID 32416067]; PSMD14 (BioGRID) [PMID 35987950]; PSMD2 (BioGRID) [PMID 36577875]; PSMD3 (BioGRID) [PMID 31239290, 32416067]; PSMD4 (BioGRID) [PMID 31239290, 35987950]; PSME1 (BioGRID) [PMID 32416067]; PSME2 (BioGRID) [PMID 32416067]; PSME3 (BioGRID) [PMID 31239290, 32416067]; PSME3IP1 (BioGRID) [PMID 32416067].
BRD4 interacts with PSMG1 (BioGRID) [PMID 30554943, 32416067]; PSMG2 (BioGRID) [PMID 32416067]; PSPC1 (BioGRID) [PMID 32416067, 35987950]; PTBP1 (BioGRID) [PMID 31239290, 35987950]; PTGR1 (BioGRID) [PMID 32416067]; PTPA (BioGRID) [PMID 32416067]; PTPN11 (BioGRID) [PMID 32416067]; PTPN13 (BioGRID) [PMID 30554943]; PTPN2 (BioGRID) [PMID 32416067]; PUF60 (BioGRID) [PMID 32416067, 35987950]; PUS7 (BioGRID) [PMID 32416067]; PWP2 (BioGRID) [PMID 30554943, 32416067]; PWWP2B (BioGRID) [PMID 30554943, 31753913]; PYGB (BioGRID) [PMID 32416067]; PYGL (BioGRID) [PMID 31239290, 32416067]; PYM1 (BioGRID) [PMID 31239290]; QARS1 (BioGRID) [PMID 31239290]; QKI (BioGRID) [PMID 35987950]; QRICH1 (BioGRID) [PMID 32416067]; QSER1 (BioGRID) [PMID 32416067, 35987950]; RAB3IP (IntAct) [PMID 22761572]; RABGAP1 (BioGRID) [PMID 32416067]; RACK1 (BioGRID) [PMID 31239290, 32416067]; RAD18 (BioGRID) [PMID 32416067]; RAD21 (BioGRID) [PMID 32416067].
BRD4 interacts with RAD23A (BioGRID) [PMID 32416067]; RAD23B (BioGRID) [PMID 32416067, 35987950]; RAD50 (BioGRID) [PMID 31239290, 32416067]; RALY (BioGRID) [PMID 32416067]; RAN (BioGRID) [PMID 31239290, 32416067]; RANBP2 (BioGRID) [PMID 32416067]; RANBP9 (BioGRID) [PMID 35987950]; RARA (BioGRID) [PMID 31239290]; RB1 (BioGRID) [PMID 32416067]; RBBP4 (BioGRID) [PMID 30554943, 32416067, 33567268, 35987950]; RBBP5 (BioGRID) [PMID 32416067]; RBBP6 (BioGRID) [PMID 32416067, 35987950]; RBBP7 (BioGRID) [PMID 31239290, 32416067, 35987950]; RBM10 (BioGRID) [PMID 31239290, 35987950]; RBM12 (BioGRID) [PMID 32416067, 35987950]; RBM14 (BioGRID) [PMID 31239290, 32416067]; RBM15 (BioGRID) [PMID 31239290, 32416067]; RBM17 (BioGRID) [PMID 32416067]; RBM25 (BioGRID) [PMID 21555454, 30554943, 31239290, 32416067, 35987950]; RBM26 (BioGRID) [PMID 32416067, 35987950]; RBM27 (BioGRID) [PMID 32416067]; RBM3 (BioGRID) [PMID 35987950]; RBM33 (BioGRID) [PMID 35987950]; RBM39 (BioGRID) [PMID 30554943, 31239290]; RBM4 (BioGRID) [PMID 32416067, 35987950].
BRD4 interacts with RBM8A (BioGRID) [PMID 32416067, 35987950]; RBMX (BioGRID) [PMID 31239290]; RCC1 (BioGRID) [PMID 30554943, 31239290, 32416067, 35987950]; RCC2 (BioGRID) [PMID 31239290]; RCN1 (BioGRID) [PMID 30554943]; RCN2 (BioGRID) [PMID 30554943]; RCOR1 (BioGRID) [PMID 32416067, 34709266]; RECQL (BioGRID) [PMID 32416067]; RELA (IntAct) [PMID 19103749, 22645123, 23686307]; RFC1 (BioGRID) [PMID 12192049, 30554943, 31239290, 32416067]; RFC2 (IntAct/BioGRID) [PMID 12192049, 24981860, 30554943, 32416067]; RFC3 (BioGRID) [PMID 12192049, 30554943, 31753913, 32416067]; RFC4 (IntAct/BioGRID) [PMID 12192049, 24981860, 30554943, 31753913, 32416067, 35831314]; RFC5 (IntAct/BioGRID) [PMID 12192049, 24981860, 30554943, 32416067]; RIF1 (BioGRID) [PMID 32416067]; RING1 (BioGRID) [PMID 30554943, 32416067]; RN7SK (BioGRID) [PMID 16109377]; RNF114 (BioGRID) [PMID 32416067]; RNF126 (BioGRID) [PMID 32416067]; RNF138 (BioGRID) [PMID 32416067]; RNF168 (BioGRID) [PMID 32416067]; RNF169 (BioGRID) [PMID 32416067]; RNF2 (BioGRID) [PMID 30554943, 32416067]; RNF20 (BioGRID) [PMID 31239290, 32416067]; RNF213 (BioGRID) [PMID 32416067].
BRD4 interacts with RNF4 (BioGRID) [PMID 29180619]; RNF40 (BioGRID) [PMID 32416067]; RNH1 (BioGRID) [PMID 32416067]; RNMT (BioGRID) [PMID 32416067]; RNPEP (BioGRID) [PMID 32416067]; ROCK1 (BioGRID) [PMID 31239290]; RPA1 (BioGRID) [PMID 32416067]; RPA2 (BioGRID) [PMID 32416067]; RPA3 (BioGRID) [PMID 32416067, 35987950]; RPF2 (BioGRID) [PMID 30554943]; RPL10A (BioGRID) [PMID 31239290]; RPL11 (BioGRID) [PMID 30554943, 31239290]; RPL12 (BioGRID) [PMID 31239290]; RPL13A (BioGRID) [PMID 30554943, 31239290]; RPL14 (BioGRID) [PMID 31239290]; RPL15 (BioGRID) [PMID 31239290]; RPL17 (BioGRID) [PMID 30554943, 31239290]; RPL18 (BioGRID) [PMID 31239290]; RPL18A (BioGRID) [PMID 30554943, 31239290]; RPL19 (BioGRID) [PMID 31239290]; RPL21 (BioGRID) [PMID 30554943]; RPL23 (BioGRID) [PMID 30554943]; RPL23A (BioGRID) [PMID 31239290]; RPL24 (BioGRID) [PMID 31239290]; RPL27 (BioGRID) [PMID 31239290].
BRD4 interacts with RPL27A (BioGRID) [PMID 31239290]; RPL28 (BioGRID) [PMID 30554943, 31239290]; RPL29 (BioGRID) [PMID 31239290]; RPL3 (BioGRID) [PMID 30554943, 31239290]; RPL30 (BioGRID) [PMID 31239290]; RPL31 (BioGRID) [PMID 31239290]; RPL32 (BioGRID) [PMID 31239290]; RPL34 (BioGRID) [PMID 30554943, 31239290]; RPL35 (BioGRID) [PMID 31239290]; RPL35A (BioGRID) [PMID 33961781]; RPL36 (BioGRID) [PMID 30554943]; RPL36A (BioGRID) [PMID 30554943, 31239290]; RPL4 (BioGRID) [PMID 31239290]; RPL5 (BioGRID) [PMID 31239290]; RPL6 (BioGRID) [PMID 22939629, 26344197]; RPL7 (BioGRID) [PMID 31239290]; RPL7A (BioGRID) [PMID 31239290]; RPL7L1 (BioGRID) [PMID 30554943]; RPL8 (BioGRID) [PMID 31239290]; RPL9 (BioGRID) [PMID 31239290]; RPL9P7 (BioGRID) [PMID 31239290]; RPL9P8 (BioGRID) [PMID 31239290]; RPLP0 (BioGRID) [PMID 31239290]; RPRD1B (BioGRID) [PMID 32416067, 35987950]; RPRD2 (BioGRID) [PMID 35987950].
BRD4 interacts with RPS10 (BioGRID) [PMID 31239290]; RPS11 (BioGRID) [PMID 30554943, 31239290]; RPS13 (BioGRID) [PMID 30554943, 31239290]; RPS14 (BioGRID) [PMID 31239290]; RPS15 (BioGRID) [PMID 31239290]; RPS15A (BioGRID) [PMID 30554943, 31239290]; RPS16 (BioGRID) [PMID 30554943, 31239290]; RPS17 (BioGRID) [PMID 31239290]; RPS18 (BioGRID) [PMID 30554943]; RPS19 (BioGRID) [PMID 31239290]; RPS2 (BioGRID) [PMID 30554943, 31239290]; RPS20 (BioGRID) [PMID 31239290]; RPS23 (BioGRID) [PMID 31239290]; RPS24 (BioGRID) [PMID 31239290]; RPS26 (BioGRID) [PMID 30554943]; RPS27A (BioGRID) [PMID 31239290]; RPS3 (BioGRID) [PMID 30554943, 31239290]; RPS3A (BioGRID) [PMID 31239290]; RPS4X (BioGRID) [PMID 31239290]; RPS5 (BioGRID) [PMID 31239290]; RPS6 (BioGRID) [PMID 30554943]; RPS7 (BioGRID) [PMID 31239290]; RPS8 (BioGRID) [PMID 31239290]; RPS9 (BioGRID) [PMID 30554943, 31239290]; RPSA (BioGRID) [PMID 31239290].
BRD4 interacts with RRBP1 (BioGRID) [PMID 32416067]; RRP12 (BioGRID) [PMID 30554943]; RRP1B (BioGRID) [PMID 30554943, 31239290]; RRS1 (BioGRID) [PMID 30554943, 31239290]; RSF1 (IntAct/BioGRID) [PMID 22761572, 30554943, 31239290, 32416067]; RSL1D1 (BioGRID) [PMID 31239290]; RTCA (BioGRID) [PMID 32416067]; RTF1 (BioGRID) [PMID 26344197, 32416067]; RTF2 (BioGRID) [PMID 32416067]; RTRAF (BioGRID) [PMID 35987950]; RUNX3 (BioGRID) [PMID 32416067]; RUVBL1 (BioGRID) [PMID 30554943]; RUVBL2 (BioGRID) [PMID 30554943, 32416067]; RXRA (BioGRID) [PMID 32416067]; S100A11 (BioGRID) [PMID 32416067]; S100A4 (BioGRID) [PMID 32416067]; S100A6 (BioGRID) [PMID 32416067]; S100P (BioGRID) [PMID 32416067]; SAE1 (BioGRID) [PMID 32416067]; SAFB (BioGRID) [PMID 31239290, 32416067]; SAFB2 (BioGRID) [PMID 31239290, 32416067]; SAP130 (BioGRID) [PMID 32416067, 35987950]; SAP18 (BioGRID) [PMID 30554943, 31239290, 32416067]; SAP30 (BioGRID) [PMID 32416067]; SARNP (BioGRID) [PMID 31239290, 32416067, 35987950].
BRD4 interacts with SART1 (BioGRID) [PMID 31239290, 32416067]; SART3 (BioGRID) [PMID 32416067]; SBDS (BioGRID) [PMID 32416067]; SBNO1 (BioGRID) [PMID 32416067]; SCAF1 (BioGRID) [PMID 35831314]; SCMH1 (BioGRID) [PMID 30554943]; SCML1 (BioGRID) [PMID 30554943]; SCYL1 (IntAct) [PMID 22761572]; SCYL2 (BioGRID) [PMID 31239290]; SDE2 (BioGRID) [PMID 32416067]; SDF4 (BioGRID) [PMID 30554943]; SENP3 (BioGRID) [PMID 30554943]; SEPTIN7 (BioGRID) [PMID 31239290]; SERBP1 (BioGRID) [PMID 32416067]; SERPINB5 (BioGRID) [PMID 32416067]; SERPINH1 (BioGRID) [PMID 32416067]; SET (BioGRID) [PMID 32416067, 35987950]; SETD2 (BioGRID) [PMID 32416067]; SETD5 (BioGRID) [PMID 30554943]; SF1 (IntAct/BioGRID) [PMID 18305892, 32416067, 35987950]; SF3A1 (BioGRID) [PMID 35987950]; SF3A2 (BioGRID) [PMID 32416067, 35987950]; SF3A3 (BioGRID) [PMID 35987950]; SF3B1 (BioGRID) [PMID 31239290, 32416067, 35987950]; SF3B2 (BioGRID) [PMID 32416067, 35987950].
BRD4 interacts with SF3B3 (BioGRID) [PMID 32416067]; SF3B4 (BioGRID) [PMID 35987950]; SFPQ (BioGRID) [PMID 31239290, 32416067, 35987950]; SFSWAP (BioGRID) [PMID 35987950]; SFXN1 (BioGRID) [PMID 31239290]; SH3GL1 (BioGRID) [PMID 31239290]; SIN3A (BioGRID) [PMID 32416067]; SIPA1 (BioGRID) [PMID 15456879]; SIRT1 (BioGRID) [PMID 21555454, 32416067]; SIRT5 (BioGRID) [PMID 21555454]; SIRT6 (BioGRID) [PMID 32416067]; SIRT7 (BioGRID) [PMID 30554943]; SKIC8 (BioGRID) [PMID 32416067]; SLC25A11 (BioGRID) [PMID 30554943]; SLC25A3 (BioGRID) [PMID 30554943]; SLC25A5 (BioGRID) [PMID 31239290]; SLC25A6 (BioGRID) [PMID 30554943]; SLC35B1 (IntAct) [PMID 22761572]; SLC4A1AP (BioGRID) [PMID 35987950]; SLTM (BioGRID) [PMID 32416067]; SLX4 (BioGRID) [PMID 37071664]; SMARCA1 (BioGRID) [PMID 33567268]; SMARCA2 (BioGRID) [PMID 32416067]; SMARCA4 (BioGRID) [PMID 21555454, 30554943, 31239290, 32416067, 33567268]; SMARCA5 (BioGRID) [PMID 30554943, 31239290, 32416067, 33567268].
BRD4 interacts with SMARCAD1 (BioGRID) [PMID 32416067]; SMARCAL1 (BioGRID) [PMID 32416067]; SMARCB1 (BioGRID) [PMID 30554943, 32416067]; SMARCC1 (BioGRID) [PMID 29374058, 30554943, 32416067]; SMARCC2 (BioGRID) [PMID 30554943, 32416067, 35987950]; SMARCD1 (BioGRID) [PMID 29374058, 30554943, 32416067]; SMARCD2 (BioGRID) [PMID 30554943, 32416067]; SMARCE1 (BioGRID) [PMID 32416067, 35987950]; SMC1A (BioGRID) [PMID 24945803, 31239290, 32416067]; SMC2 (BioGRID) [PMID 31239290, 32416067]; SMC3 (BioGRID) [PMID 32416067]; SMC4 (BioGRID) [PMID 31239290, 32416067]; SMC5 (BioGRID) [PMID 32416067]; SMC6 (BioGRID) [PMID 32416067]; SMCHD1 (BioGRID) [PMID 32416067]; SMN1 (IntAct) [PMID 10369867]; SMN2 (IntAct) [PMID 10369867]; SMNDC1 (BioGRID) [PMID 32416067]; SMR3B (IntAct/BioGRID) [PMID 24981860]; SMS (BioGRID) [PMID 32416067]; SMU1 (BioGRID) [PMID 32416067]; SMYD5 (BioGRID) [PMID 32416067]; SNAI1 (BioGRID) [PMID 31311807]; SND1 (BioGRID) [PMID 32416067]; SNRNP200 (BioGRID) [PMID 30554943, 31239290].
BRD4 interacts with SNRNP40 (BioGRID) [PMID 32416067]; SNRNP70 (BioGRID) [PMID 31239290, 35987950]; SNRPA (BioGRID) [PMID 32416067, 35987950]; SNRPB (BioGRID) [PMID 31239290]; SNRPC (BioGRID) [PMID 35987950]; SNRPD3 (BioGRID) [PMID 35987950]; SNRPG (BioGRID) [PMID 35987950]; SNU13 (BioGRID) [PMID 35987950]; SNW1 (BioGRID) [PMID 31239290, 32416067, 35987950]; SNX18 (BioGRID) [PMID 30554943]; SNX9 (BioGRID) [PMID 30554943]; SON (BioGRID) [PMID 32416067]; SORD (BioGRID) [PMID 32416067]; SOX9 (BioGRID) [PMID 32416067]; SP110 (BioGRID) [PMID 31753913]; SPDYE4 (IntAct/BioGRID) [PMID 35016035]; SPDYE7P (BioGRID) [PMID 33961781]; SPMIP10 (BioGRID) [PMID 31753913]; SPOP (IntAct/BioGRID) [PMID 22761572, 28805820, 28805822, 31559706, 34133717, 34588438 and 2 more]; SPTAN1 (IntAct/BioGRID) [PMID 22761572, 31239290]; SRI (BioGRID) [PMID 32416067]; SRM (BioGRID) [PMID 35987950]; SRP14 (BioGRID) [PMID 31239290, 32416067]; SRP54 (BioGRID) [PMID 32416067]; SRP68 (IntAct) [PMID 22761572].
BRD4 interacts with SRPK1 (BioGRID) [PMID 30554943]; SRRM1 (BioGRID) [PMID 31239290, 32416067, 35987950]; SRRT (BioGRID) [PMID 32416067, 35987950]; SRSF1 (IntAct/BioGRID) [PMID 22761572, 30554943, 31239290]; SRSF11 (BioGRID) [PMID 35987950]; SRSF2 (BioGRID) [PMID 31239290, 35987950]; SRSF3 (BioGRID) [PMID 31239290]; SRSF6 (BioGRID) [PMID 31239290, 35987950]; SRSF7 (IntAct/BioGRID) [PMID 22761572, 31239290]; SRSF9 (BioGRID) [PMID 30554943, 31239290, 32416067]; SSB (BioGRID) [PMID 35987950]; SSBP1 (BioGRID) [PMID 31239290]; SSRP1 (BioGRID) [PMID 30554943, 31239290, 32416067]; SSU72 (BioGRID) [PMID 32416067]; ST13P4 (BioGRID) [PMID 32416067]; STAG2 (BioGRID) [PMID 32416067]; STAT1 (BioGRID) [PMID 32416067]; STAT3 (BioGRID) [PMID 24657799, 32416067]; STAU1 (BioGRID) [PMID 31239290]; STEEP1 (BioGRID) [PMID 32416067]; STK38 (BioGRID) [PMID 31239290]; STMN1 (BioGRID) [PMID 32416067]; STUB1 (BioGRID) [PMID 32416067]; SUB1 (BioGRID) [PMID 32416067]; SUDS3 (BioGRID) [PMID 32416067].
BRD4 interacts with SUGP2 (BioGRID) [PMID 32416067]; SULF2 (BioGRID) [PMID 33961781]; SUMO1 (BioGRID) [PMID 32416067, 33961781]; SUMO2 (BioGRID) [PMID 32416067, 35987950]; SUMO3 (BioGRID) [PMID 32416067]; SUPT16H (BioGRID) [PMID 30554943, 32416067, 888800000289]; SUPT20H (BioGRID) [PMID 32416067]; SUPT5H (BioGRID) [PMID 32416067, 35987950]; SUPT6H (BioGRID) [PMID 32416067]; SURF6 (BioGRID) [PMID 31239290]; SUZ12 (BioGRID) [PMID 30554943, 32416067]; SYMPK (BioGRID) [PMID 32416067]; SYNCRIP (BioGRID) [PMID 31239290]; TAB1 (BioGRID) [PMID 31239290]; TADA3 (BioGRID) [PMID 32416067]; TAF1 (IntAct/BioGRID) [PMID 18305892, 32416067]; TAF10 (BioGRID) [PMID 30554943]; TAF12 (BioGRID) [PMID 32416067]; TAF15 (BioGRID) [PMID 31239290, 32416067, 35987950]; TAF2 (BioGRID) [PMID 32416067]; TAF3 (BioGRID) [PMID 32416067]; TAF4 (BioGRID) [PMID 31239290, 32416067]; TAF6 (BioGRID) [PMID 30554943, 32416067]; TAF6L (BioGRID) [PMID 32416067]; TAF7 (BioGRID) [PMID 32416067].
BRD4 interacts with TAF9 (BioGRID) [PMID 32416067]; TALDO1 (BioGRID) [PMID 32416067]; TARDBP (BioGRID) [PMID 32416067]; TARS1 (BioGRID) [PMID 31239290, 32416067]; TAX1BP1 (IntAct) [PMID 22761572]; TBL1X (BioGRID) [PMID 35987950]; TBL1XR1 (BioGRID) [PMID 32416067]; TBL3 (BioGRID) [PMID 30554943, 32416067]; TBP (IntAct) [PMID 9349482, 22761572]; TBR1 (BioGRID) [PMID 30554943]; TCEA1 (BioGRID) [PMID 32416067, 35987950]; TCEAL4 (BioGRID) [PMID 32416067]; TCERG1 (BioGRID) [PMID 16055720, 30554943, 31239290, 32416067, 35987950]; TCF20 (BioGRID) [PMID 32416067]; TCOF1 (BioGRID) [PMID 31239290, 35987950]; TCP1 (BioGRID) [PMID 31239290, 32416067]; TERF2IP (BioGRID) [PMID 34079125, 35987950]; TES (BioGRID) [PMID 35987950]; TEX10 (IntAct/BioGRID) [PMID 22761572, 30554943, 32416067]; TFAM (BioGRID) [PMID 30554943, 31239290]; TFAP2A (BioGRID) [PMID 32416067]; TFAP2C (BioGRID) [PMID 32416067]; TFAP4 (BioGRID) [PMID 31239290, 32416067]; TFCP2 (BioGRID) [PMID 33961781]; TFCP2L1 (BioGRID) [PMID 32416067].
BRD4 interacts with TFR2 (BioGRID) [PMID 33961781]; TFRC (BioGRID) [PMID 32416067]; THOC1 (BioGRID) [PMID 32416067]; THOC2 (BioGRID) [PMID 32416067]; THOC5 (BioGRID) [PMID 32416067]; THRAP3 (BioGRID) [PMID 32416067, 35987950]; THUMPD1 (BioGRID) [PMID 32416067]; TIMM50 (BioGRID) [PMID 30554943, 31239290]; TIPARP (BioGRID) [PMID 35439318]; TIPIN (IntAct) [PMID 22761572]; TKT (BioGRID) [PMID 32416067, 35987950]; TLE1 (BioGRID) [PMID 32416067]; TLE3 (BioGRID) [PMID 35987950]; TLK2 (IntAct) [PMID 33323470]; TMF1 (IntAct) [PMID 18305892]; TMPO (BioGRID) [PMID 31239290]; TNPO1 (BioGRID) [PMID 32416067]; TOMM34 (BioGRID) [PMID 32416067]; TOP1 (BioGRID) [PMID 30554943, 31239290, 32416067]; TOP2A (BioGRID) [PMID 30554943, 31239290, 32416067]; TOP2B (BioGRID) [PMID 30554943, 32416067]; TOP3B (BioGRID) [PMID 35748872]; TOPBP1 (IntAct) [PMID 11934899, 17006541]; TOR1A (BioGRID) [PMID 30554943]; TP53 (IntAct/BioGRID) [PMID 10618715, 22761572, 29172540, 30554943, 31239290, 32416067 and 1 more].
BRD4 interacts with TP53BP1 (BioGRID) [PMID 35987950]; TPI1 (BioGRID) [PMID 32416067]; TPR (BioGRID) [PMID 32416067, 35987950]; TPT1 (BioGRID) [PMID 32416067]; TPX2 (BioGRID) [PMID 32416067]; TRA2A (BioGRID) [PMID 31239290, 32416067]; TRA2B (BioGRID) [PMID 30554943, 31239290, 32416067, 35831314]; TRAP1 (BioGRID) [PMID 31239290]; TRIM11 (BioGRID) [PMID 32416067]; TRIM21 (BioGRID) [PMID 31239290]; TRIM25 (BioGRID) [PMID 29117863, 31239290, 32416067]; TRIM28 (BioGRID) [PMID 30554943, 31239290, 32416067]; TRIM33 (BioGRID) [PMID 32416067]; TRIM4 (BioGRID) [PMID 33567268]; TRIM55 (IntAct/BioGRID) [PMID 31391242]; TRIM56 (BioGRID) [PMID 33567268]; TRIM63 (BioGRID) [PMID 31391242]; TRIM67 (BioGRID) [PMID 36215168]; TRIP12 (BioGRID) [PMID 30554943, 33567268]; TRIR (BioGRID) [PMID 32416067]; TRMT112 (BioGRID) [PMID 32416067]; TRMT1L (BioGRID) [PMID 32416067]; TRNT1 (BioGRID) [PMID 32416067]; TRPS1 (BioGRID) [PMID 32416067]; TRRAP (BioGRID) [PMID 30554943, 32416067].
BRD4 interacts with TSR1 (BioGRID) [PMID 31239290, 32416067]; TSSC4 (BioGRID) [PMID 35987950]; TUBA1C (BioGRID) [PMID 31239290]; TUBB (BioGRID) [PMID 30554943, 31239290]; TUBB2B (BioGRID) [PMID 31239290]; TUBB3 (BioGRID) [PMID 30554943]; TUBB4B (BioGRID) [PMID 30554943, 31239290]; TUBB6 (BioGRID) [PMID 30554943]; TUFM (BioGRID) [PMID 31239290, 32416067]; TWIST1 (IntAct/BioGRID) [PMID 24525235, 31311807]; TXNDC17 (BioGRID) [PMID 32416067]; TXNL1 (BioGRID) [PMID 32416067]; TXNL4B (BioGRID) [PMID 30554943]; TXNRD1 (BioGRID) [PMID 32416067]; U2AF1 (BioGRID) [PMID 32416067]; U2AF2 (BioGRID) [PMID 31239290, 35987950]; U2SURP (BioGRID) [PMID 31239290]; UBA1 (IntAct/BioGRID) [PMID 22761572, 32416067, 35987950]; UBA2 (BioGRID) [PMID 32416067]; UBA6 (BioGRID) [PMID 32416067]; UBAP2 (BioGRID) [PMID 35987950]; UBC (BioGRID) [PMID 32416067]; UBE2A (BioGRID) [PMID 32416067]; UBE2C (BioGRID) [PMID 32416067]; UBE2D2 (BioGRID) [PMID 32416067].
BRD4 interacts with UBE2E1 (BioGRID) [PMID 32416067]; UBE2E3 (BioGRID) [PMID 32416067]; UBE2I (BioGRID) [PMID 32416067]; UBE2K (BioGRID) [PMID 32416067]; UBE2L3 (BioGRID) [PMID 32416067]; UBE2M (BioGRID) [PMID 32416067]; UBE2N (BioGRID) [PMID 32416067]; UBE2S (BioGRID) [PMID 32416067]; UBE2T (BioGRID) [PMID 32416067, 35987950]; UBE3A (BioGRID) [PMID 32416067]; UBFD1 (BioGRID) [PMID 32416067]; UBLCP1 (BioGRID) [PMID 32416067]; UBN1 (BioGRID) [PMID 32416067]; UBP1 (BioGRID) [PMID 33961781]; UBQLN4 (BioGRID) [PMID 35987950]; UBR4 (BioGRID) [PMID 32416067, 33567268]; UBR5 (BioGRID) [PMID 32416067]; UBTF (BioGRID) [PMID 30554943, 31239290, 32416067]; UBXN1 (BioGRID) [PMID 32416067]; UBXN7 (BioGRID) [PMID 32416067, 35987950]; UCHL3 (BioGRID) [PMID 32416067, 35987950]; UCHL5 (BioGRID) [PMID 32416067, 35987950]; UFD1 (BioGRID) [PMID 32416067]; UFL1 (BioGRID) [PMID 32416067]; UFM1 (BioGRID) [PMID 32416067].
BRD4 interacts with UHRF1 (BioGRID) [PMID 30554943, 32416067]; UHRF2 (BioGRID) [PMID 32416067]; UIMC1 (BioGRID) [PMID 32416067]; UNC45A (BioGRID) [PMID 32416067]; UPF1 (BioGRID) [PMID 31239290, 32416067]; UPP1 (BioGRID) [PMID 32416067]; UQCR11 (BioGRID) [PMID 33961781]; UQCRC1 (BioGRID) [PMID 31239290]; UQCRC2 (BioGRID) [PMID 31239290]; USP10 (BioGRID) [PMID 31239290, 32416067]; USP11 (BioGRID) [PMID 32416067]; USP13 (BioGRID) [PMID 32416067]; USP14 (BioGRID) [PMID 32416067]; USP17L2 (BioGRID) [PMID 30057199]; USP22 (BioGRID) [PMID 32416067, 33826947]; USP28 (BioGRID) [PMID 32416067]; USP34 (BioGRID) [PMID 32416067]; USP39 (BioGRID) [PMID 31239290, 32416067]; USP48 (BioGRID) [PMID 32416067]; USP5 (BioGRID) [PMID 32416067]; USP7 (BioGRID) [PMID 32416067, 33567268]; UTP14A (BioGRID) [PMID 30554943]; VBP1 (BioGRID) [PMID 32416067]; VCP (BioGRID) [PMID 31239290, 32416067]; VDAC2 (BioGRID) [PMID 32416067].
BRD4 interacts with VHL (BioGRID) [PMID 33567268]; VIM (BioGRID) [PMID 31239290]; VIRMA (BioGRID) [PMID 29507755, 32416067]; VPS16 (BioGRID) [PMID 30554943]; VPS33A (BioGRID) [PMID 30554943]; VPS52 (IntAct) [PMID 22761572]; VRK1 (BioGRID) [PMID 30554943, 32416067]; VTN (BioGRID) [PMID 30554943]; WAPL (BioGRID) [PMID 32416067]; WBP11 (BioGRID) [PMID 32416067, 35987950]; WDHD1 (BioGRID) [PMID 32416067]; WDR1 (BioGRID) [PMID 32416067]; WDR12 (BioGRID) [PMID 30554943]; WDR18 (BioGRID) [PMID 30554943, 32416067]; WDR20 (BioGRID) [PMID 31753913]; WDR26 (BioGRID) [PMID 32416067]; WDR3 (BioGRID) [PMID 32416067]; WDR33 (BioGRID) [PMID 35987950]; WDR36 (BioGRID) [PMID 30554943, 32416067]; WDR48 (BioGRID) [PMID 31753913]; WDR5 (BioGRID) [PMID 31239290, 32416067, 33547232]; WDR55 (BioGRID) [PMID 32416067]; WDR70 (BioGRID) [PMID 32416067]; WDR77 (BioGRID) [PMID 31239290]; WDR82 (BioGRID) [PMID 32416067].
BRD4 interacts with WRNIP1 (BioGRID) [PMID 32416067]; WWP2 (IntAct) [PMID 22761572]; XAB2 (BioGRID) [PMID 32416067]; XPA (BioGRID) [PMID 32416067]; XPO1 (BioGRID) [PMID 32416067]; XPO5 (BioGRID) [PMID 32416067]; XPO7 (BioGRID) [PMID 32416067]; XRCC1 (BioGRID) [PMID 30554943, 31239290, 32416067]; XRCC4 (BioGRID) [PMID 32416067]; XRCC5 (BioGRID) [PMID 31239290, 32416067]; XRCC6 (BioGRID) [PMID 30585729, 31239290, 32416067]; XRN2 (BioGRID) [PMID 31239290, 32416067]; YAP1 (BioGRID) [PMID 32416067]; YARS1 (BioGRID) [PMID 32416067]; YBX3 (BioGRID) [PMID 31239290]; YJU2 (BioGRID) [PMID 32416067]; YLPM1 (BioGRID) [PMID 32416067, 35987950]; YTHDC1 (BioGRID) [PMID 31239290, 32416067]; YWHAE (BioGRID) [PMID 19766566, 30554943]; YWHAH (IntAct/BioGRID) [PMID 36931259]; YWHAQ (BioGRID) [PMID 31239290]; YWHAZ (BioGRID) [PMID 19766566]; YY1 (BioGRID) [PMID 32416067]; ZBTB11 (BioGRID) [PMID 30554943]; ZBTB21 (BioGRID) [PMID 32416067].
BRD4 interacts with ZC3H11A (BioGRID) [PMID 31239290, 32416067]; ZC3H13 (BioGRID) [PMID 35987950]; ZC3H14 (BioGRID) [PMID 32416067]; ZC3H18 (BioGRID) [PMID 26344197, 30554943, 32416067]; ZC3H4 (BioGRID) [PMID 35987950]; ZC3HAV1 (BioGRID) [PMID 31239290]; ZFP91 (BioGRID) [PMID 32416067]; ZFR (BioGRID) [PMID 31239290, 32416067, 35987950]; ZFX (BioGRID) [PMID 30554943]; ZHX2 (BioGRID) [PMID 35987950]; ZHX3 (BioGRID) [PMID 32416067, 35987950]; ZMYND11 (BioGRID) [PMID 32416067]; ZMYND8 (BioGRID) [PMID 30554943, 32416067]; ZNF281 (BioGRID) [PMID 30554943]; ZNF318 (BioGRID) [PMID 35987950]; ZNF326 (BioGRID) [PMID 31239290]; ZNF451 (BioGRID) [PMID 32416067]; ZNF503 (BioGRID) [PMID 35987950]; ZNF512 (BioGRID) [PMID 30554943]; ZNF532 (BioGRID) [PMID 32416067]; ZNF592 (BioGRID) [PMID 21555454, 30554943, 31239290, 32416067]; ZNF687 (BioGRID) [PMID 30554943, 32416067]; ZNF703 (BioGRID) [PMID 35987950]; ZNF711 (BioGRID) [PMID 30554943]; ZNF740 (BioGRID) [PMID 31753913].
BRD4 interacts with ZNF800 (BioGRID) [PMID 30554943]; ZRANB1 (BioGRID) [PMID 35944360]; ZRANB2 (BioGRID) [PMID 31239290].
BRD4 is in a complex with CCNT1 (CORUM) [PMID 16109376, 16109377]; CDK9 (CORUM) [PMID 16109376, 16109377]; MED1 (CORUM) [PMID 16109376, 16109377]; MED12 (CORUM) [PMID 16109376]; MED14 (CORUM) [PMID 16109376]; MED17 (CORUM) [PMID 16109376]; MED24 (CORUM) [PMID 16109376]; RFC1 (CORUM) [PMID 12192049]; RFC2 (CORUM) [PMID 12192049]; RFC3 (CORUM) [PMID 12192049]; RFC4 (CORUM) [PMID 12192049]; RFC5 (CORUM) [PMID 12192049].